Gene class: Elevated expression in cerebellar inhibitory (brain cell type)
Species: Homo sapiens
Database: Human Protein Atlas

Genes (177):
- CHRNA2: (cell type enhanced, 18.9 nCPM)
- SYNE4: (group enriched, 12.3 nCPM)
- TGFB3: (cell type enhanced, 35.4 nCPM)
- SCEL: (cell type enhanced, 4.4 nCPM)
- RSPO3 (R-spondin 3): (cell type enhanced, 90.0 nCPM)
- ASGR1 (asialoglycoprotein receptor 1): (cell type enhanced, 37.7 nCPM)
- LPL: (group enriched, 150.9 nCPM)
- ALOXE3: (cell type enhanced, 5.9 nCPM)
- RASGEF1B: (group enriched, 446.0 nCPM)
- PRDM8: (cell type enhanced, 89.0 nCPM)
- C1QTNF4: (cell type enhanced, 172.5 nCPM)
- ABTB3: (cell type enhanced, 612.8 nCPM)
- CACNA2D2: (cell type enhanced, 112.6 nCPM)
- PNOC: (cell type enhanced, 26.1 nCPM)
- PTHLH: (group enriched, 20.1 nCPM)
- ATP1A3: (cell type enhanced, 460.3 nCPM)
- MEGF10: (cell type enhanced, 510.3 nCPM)
- CDR2L: (cell type enhanced, 33.4 nCPM)
- SCRT2: (cell type enhanced, 6.4 nCPM)
- LGALS16 (galectin 16): (group enriched, 5.5 nCPM)
- SKOR1 (SKI family transcriptional corepressor 1): (cell type enriched, 10.5 nCPM)
- ZNF521: (cell type enhanced, 963.0 nCPM)
- DNASE1L3: (cell type enhanced, 2.8 nCPM)
- EN2: (group enriched, 41.5 nCPM)
- MNX1: (cell type enhanced, 1.5 nCPM)
- FGF5: (cell type enhanced, 67.8 nCPM)
- THAP10: (cell type enhanced, 15.9 nCPM)
- GPR3 (G protein-coupled receptor 3): (cell type enhanced, 10.8 nCPM)
- TRPM8: (cell type enhanced, 9.5 nCPM)
- PVALB: (group enriched, 402.3 nCPM)
- CLCNKA: (group enriched, 29.3 nCPM)
- GRID2: (group enriched, 19185.0 nCPM)
- TRIM67: (cell type enhanced, 113.6 nCPM)
- MARCHF11: (cell type enhanced, 578.7 nCPM)
- KIT: (cell type enhanced, 699.5 nCPM)
- IRF6: (cell type enhanced, 7.6 nCPM)
- NKX6-3: (cell type enhanced, 2.6 nCPM)
- FNDC5: (cell type enhanced, 86.4 nCPM)
- GABRA1: (cell type enhanced, 583.1 nCPM)
- PDZK1: (cell type enhanced, 22.4 nCPM)
- DACT2: (group enriched, 11.7 nCPM)
- TRIM7: (cell type enhanced, 22.0 nCPM)
- CIROZ: (group enriched, 14.9 nCPM)
- INHBA: (cell type enhanced, 49.9 nCPM)
- NOS1: (cell type enhanced, 194.9 nCPM)
- ARL4A: (cell type enhanced, 86.7 nCPM)
- SLN: (cell type enriched, 25.4 nCPM)
- ADAM12: (cell type enhanced, 292.4 nCPM)
- NSG1: (cell type enhanced, 176.2 nCPM)
- KCNAB3: (cell type enhanced, 56.7 nCPM)
- EXPH5: (cell type enhanced, 275.4 nCPM)
- TFAP2A: (cell type enriched, 69.0 nCPM)
- GAD2: (group enriched, 446.8 nCPM)
- PPM1J: (cell type enhanced, 18.4 nCPM)
- MEI1: (cell type enhanced, 27.9 nCPM)
- CLCNKB: (cell type enhanced, 8.0 nCPM)
- MAB21L1: (cell type enhanced, 22.5 nCPM)
- IL15: (cell type enhanced, 118.2 nCPM)
- AKAIN1: (cell type enhanced, 54.0 nCPM)
- ADAM11: (cell type enhanced, 210.3 nCPM)
- ONECUT1: (cell type enhanced, 16.5 nCPM)
- TCERG1L: (cell type enhanced, 246.9 nCPM)
- SIAH3: (cell type enhanced, 190.9 nCPM)
- GBA3: (cell type enhanced, 11.3 nCPM)
- SYT2: (cell type enhanced, 284.7 nCPM)
- SLC17A4 (solute carrier family 17 member 4): (cell type enriched, 6.1 nCPM)
- NEUROG2: (cell type enhanced, 14.1 nCPM)
- HSD11B2: (cell type enhanced, 7.2 nCPM)
- CHRNA3: (group enriched, 55.5 nCPM)
- CDH22: (cell type enhanced, 197.5 nCPM)
- SHD: (cell type enhanced, 16.1 nCPM)
- CYGB: (cell type enhanced, 45.1 nCPM)
- FAM131C: (cell type enhanced, 30.0 nCPM)
- FASN: (cell type enhanced, 93.4 nCPM)
- TRPC5OS: (cell type enhanced, 11.6 nCPM)
- BHLHE22: (cell type enriched, 185.4 nCPM)
- ADGRF4: (cell type enriched, 6.9 nCPM)
- LGALS13: (group enriched, 10.9 nCPM)
- GOLT1A: (cell type enhanced, 21.4 nCPM)
- SYN3 (synapsin III): (cell type enhanced, 1835.7 nCPM)
- EPHA8: (cell type enhanced, 31.1 nCPM)
- SCN1B: (cell type enhanced, 205.9 nCPM)
- MYO16: (cell type enhanced, 917.0 nCPM)
- GREM1: (group enriched, 34.3 nCPM)
- NXPH1: (cell type enhanced, 1941.2 nCPM)
- EML5: (cell type enhanced, 1415.8 nCPM)
- LBX1 (ladybird homeobox 1): (cell type enriched, 13.8 nCPM)
- SMPX: (group enriched, 6.5 nCPM)
- ARAP3: (group enriched, 33.6 nCPM)
- SLC4A11: (cell type enhanced, 19.4 nCPM)
- ZNF423: (cell type enhanced, 200.3 nCPM)
- HCRTR2 (hypocretin receptor 2): (cell type enhanced, 120.7 nCPM)
- SEC14L4: (cell type enhanced, 2.2 nCPM)
- RYR1: (cell type enhanced, 239.5 nCPM)
- SOCS2: (cell type enhanced, 75.1 nCPM)
- VGLL2: (cell type enhanced, 1.3 nCPM)
- KRTAP5-11: (cell type enhanced, 9.0 nCPM)
- KDF1: (cell type enhanced, 1.1 nCPM)
- PLEKHD1: (cell type enhanced, 113.1 nCPM)
- HRH3: (cell type enhanced, 122.0 nCPM)
- CPLX4: (cell type enriched, 10.6 nCPM)
- HES7: (cell type enhanced, 4.4 nCPM)
- LHX1: (cell type enhanced, 54.2 nCPM)
- TRPC5: (cell type enhanced, 372.8 nCPM)
- KISS1: (cell type enhanced, 2.6 nCPM)
- PRMT8: (cell type enhanced, 211.5 nCPM)
- SLC18A2: (cell type enhanced, 32.5 nCPM)
- TFAP2B: (cell type enriched, 230.9 nCPM)
- CHAT: (cell type enhanced, 3.2 nCPM)
- GSTA1: (cell type enriched, 1.8 nCPM)
- KHK: (cell type enhanced, 26.7 nCPM)
- SCGN: (cell type enriched, 199.3 nCPM)
- COL8A2: (group enriched, 24.3 nCPM)
- ENPP1: (cell type enhanced, 46.9 nCPM)
- ATP4A: (group enriched, 21.1 nCPM)
- ANGPT1: (cell type enhanced, 306.4 nCPM)
- DUSP10: (cell type enhanced, 238.8 nCPM)
- SRD5A2: (group enriched, 4.6 nCPM)
- HOMER3: (cell type enhanced, 19.8 nCPM)
- LMCD1: (cell type enhanced, 161.9 nCPM)
- CACNG2: (cell type enhanced, 291.2 nCPM)
- NXPH2: (group enriched, 304.0 nCPM)
- SP5: (group enriched, 17.0 nCPM)
- VCAN (versican): (cell type enhanced, 854.8 nCPM)
- GJB3: (cell type enriched, 6.1 nCPM)
- SLC6A5: (cell type enriched, 69.6 nCPM)
- CARD18 (caspase recruitment domain family member 18): (cell type enhanced, 45.6 nCPM)
- KRT40: (cell type enhanced, 1.1 nCPM)
- ABCG4: (cell type enhanced, 27.6 nCPM)
- CNR1: (cell type enhanced, 394.9 nCPM)
- ADAMTS2: (cell type enhanced, 129.1 nCPM)
- INPP4B: (cell type enhanced, 4297.2 nCPM)
- XDH: (cell type enhanced, 10.2 nCPM)
- DISP3: (cell type enhanced, 59.8 nCPM)
- DKK1: (cell type enhanced, 8.5 nCPM)
- VAV3 (vav guanine nucleotide exchange factor 3): (cell type enhanced, 720.8 nCPM)
- GAD1: (cell type enhanced, 469.2 nCPM)
- LHX5: (cell type enhanced, 19.3 nCPM)
- A1CF: (cell type enriched, 7.4 nCPM)
- PAX2: (cell type enriched, 82.4 nCPM)
- LGI2: (cell type enhanced, 74.9 nCPM)
- OPN5: (cell type enhanced, 6.8 nCPM)
- SMIM17: (cell type enhanced, 2.2 nCPM)
- RSPO1: (cell type enhanced, 1.9 nCPM)
- PHACTR2: (cell type enhanced, 1025.8 nCPM)
- RORA: (cell type enhanced, 11925.0 nCPM)
- KLK4 (kallikrein related peptidase 4): (group enriched, 4.3 nCPM)
- IGSF23: (cell type enhanced, 6.6 nCPM)
- UGT3A2: (cell type enhanced, 1.7 nCPM)
- CLEC4M: (cell type enhanced, 1.3 nCPM)
- PYGM (glycogen phosphorylase, muscle associated): (group enriched, 21.2 nCPM)
- BSPH1: (cell type enriched, 13.0 nCPM)
- KRT222: (cell type enhanced, 3.1 nCPM)
- PCP4L1: (group enriched, 54.9 nCPM)
- CAPN13: (cell type enhanced, 12.2 nCPM)
- IL22: (cell type enriched, 2.5 nCPM)
- UNC5C: (cell type enhanced, 3918.2 nCPM)
- LRRC31: (cell type enhanced, 4.6 nCPM)
- TMEM61: (cell type enhanced, 9.8 nCPM)
- ZNF385C (zinc finger protein 385C): (cell type enriched, 31.7 nCPM)
- GRM1: (cell type enhanced, 2095.7 nCPM)
- SLC32A1: (group enriched, 47.7 nCPM)
- PLCH1: (cell type enhanced, 665.2 nCPM)
- LIPG: (group enriched, 103.6 nCPM)
- ZNF556: (group enriched, 4.1 nCPM)
- GALNT14: (cell type enhanced, 361.5 nCPM)
- CCDC134: (cell type enhanced, 43.4 nCPM)
- PRR35: (group enriched, 26.3 nCPM)
- SIPA1L3: (cell type enhanced, 750.3 nCPM)
- LRRC38: (cell type enhanced, 70.6 nCPM)
- CRTAM: (cell type enhanced, 56.6 nCPM)
- C1GALT1C1L: (cell type enhanced, 2.5 nCPM)
- SLC4A5: (group enriched, 115.3 nCPM)
- SORCS3: (cell type enhanced, 1181.6 nCPM)
- TIFA: (cell type enhanced, 13.9 nCPM)
- KRT24: (cell type enhanced, 1.6 nCPM)
- CLMP: (cell type enhanced, 533.5 nCPM)
